# Epilepsy, Generalized

Organism: Homo sapiens
Source: Comparative Toxicogenomics Database

Marker or mechanism genes (4):
- SCN1A (sodium voltage-gated channel alpha subunit 1): PMID 21480876
- CHRNA7 (cholinergic receptor nicotinic alpha 7 subunit): PMID 19136953
- CACNB4 (calcium voltage-gated channel auxiliary subunit beta 4): PMID 10762541
- JRK (Jrk helix-turn-helix protein): PMID 11463517

Identifier: MESH:D004829
